# Brain (part 2 of 5)

Organism: Homo sapiens
Source: Enrichr library Jensen TISSUES
Set type: genes or proteins expressed in a tissue or cell type
Resource: http://tissues.jensenlab.org/

Genes, continued:
CYB5D2, CYB5R1, CYB5R2, CYB5R3, CYB5R4, CYB5R5, CYBA, CYBB, CYBC1, CYBRD1, CYC1, CYCS, CYFIP1, CYFIP2, CYGB, CYLD, CYP11A1, CYP17A1, CYP19A1, CYP1B1, CYP20A1, CYP26B1, CYP27A1, CYP2E1, CYP2J2,
CYP2R1, CYP2U1, CYP3A4, CYP3A5, CYP3A7, CYP46A1, CYP4F3, CYP4V2, CYP4X1, CYP51A1, CYREN, CYRIA, CYRIB, CYSLTR2, CYSTM1, CYTH1, CYTH2, CYTH3, CYTH4, CYYR1, CZIB, D2HGDH, D3DNK7, D6RHG8, DAAM1,
DAAM2, DAB1, DAB2, DAB2IP, DACH1, DACH2, DACT1, DACT3, DAD1, DAG1, DAGLA, DAGLB, DALRD3, DAO, DAP, DAP3, DAPK1, DAPK2, DAPK3, DARS1, DARS2, DAW1, DAXX, DAZAP1, DAZAP2,
DBF4, DBF4B, DBH, DBI, DBN1, DBNDD1, DBNDD2, DBNL, DBP, DBR1, DBT, DCAF1, DCAF10, DCAF11, DCAF12, DCAF13, DCAF15, DCAF16, DCAF17, DCAF4, DCAF5, DCAF6, DCAF7, DCAF8, DCAKD,
DCBLD1, DCBLD2, DCC, DCD, DCHS1, DCHS2, DCK, DCLK1, DCLK2, DCLK3, DCLRE1A, DCLRE1B, DCLRE1C, DCN, DCP1B, DCP2, DCPH1, DCPS, DCT, DCTD, DCTN1, DCTN2, DCTN3, DCTN4, DCTN5,
DCTN6, DCTPP1, DCUN1D1, DCUN1D2, DCUN1D3, DCUN1D4, DCUN1D5, DCX, DCXR, DDA1, DDAH1, DDAH2, DDB1, DDB2, DDHD1, DDHD2, DDI1, DDI2, DDIAS, DDIT3, DDIT4, DDIT4L, DDN, DDO, DDOST,
DDR1, DDR2, DDRGK1, DDT, DDTL, DDX1, DDX10, DDX11, DDX17, DDX18, DDX19A, DDX19B, DDX20, DDX21, DDX23, DDX24, DDX25, DDX27, DDX28, DDX39A, DDX39B, DDX3X, DDX3Y, DDX4, DDX41,
DDX42, DDX46, DDX47, DDX49, DDX5, DDX50, DDX51, DDX52, DDX54, DDX55, DDX56, DDX59, DDX6, DDX60, DEAF1, DECR1, DECR2, DEDD, DEDD2, DEF8, DEFA1, DEFA1B, DEFA3, DEFB113, DEFB119,
DEFB130A, DEGS1, DEK, DELE1, DENND10, DENND1A, DENND1B, DENND2A, DENND2B, DENND2C, DENND3, DENND4A, DENND4B, DENND4C, DENND5A, DENND5B, DENND6A, DENND6B, DENR, DEPDC1, DEPDC5, DEPP1, DEPTOR, DERA, DERL1,
DERL2, DES, DESI1, DESI2, DET1, DEXI, DFFA, DFFB, DGAT1, DGAT2, DGCR2, DGCR6, DGCR6L, DGCR8, DGKA, DGKB, DGKD, DGKE, DGKG, DGKH, DGKI, DGKQ, DGKZ, DGLUCY, DGUOK,
DHCR24, DHCR7, DHDDS, DHFR, DHFR2, DHODH, DHPS, DHRS1, DHRS11, DHRS12, DHRS13, DHRS3, DHRS4, DHRS4L2, DHRS7, DHRS7B, DHRSX, DHTKD1, DHX15, DHX16, DHX29, DHX30, DHX32, DHX33, DHX34,
DHX35, DHX36, DHX37, DHX38, DHX40, DHX57, DHX58, DHX8, DHX9, DIABLO, DIAPH1, DICER1, DIDO1, DIMT1, DIO2, DIP2A, DIP2B, DIP2C, DIPK1A, DIPK1B, DIPK1C, DIPK2A, DIPK2B, DIRAS1, DIRAS2,
DIRAS3, DIRC3, DIS3, DIS3L, DIS3L2, DISC1, DISP1, DISP2, DIXDC1, DKC1, DKK2, DKK3, DLAT, DLC1, DLD, DLEC1, DLEU1, DLEU2L, DLG1, DLG2, DLG3, DLG4, DLG5, DLGAP1, DLGAP2,
DLGAP3, DLGAP4, DLGAP5, DLK1, DLL1, DLL3, DLL4, DLST, DLX1, DLX2, DLX5, DLX6, DMAC1, DMAC2, DMAC2L, DMAP1, DMBX1, DMD, DMKN, DMPK, DMRT3, DMRTA1, DMTF1, DMTN, DMWD,
DMXL2, DNA2, DNAAF1, DNAAF10, DNAAF11, DNAAF2, DNAAF3, DNAAF5, DNAAF8, DNAAF9, DNAH1, DNAH10, DNAH11, DNAH12, DNAH17, DNAH2, DNAH5, DNAH9, DNAI4, DNAJA1, DNAJA2, DNAJA3, DNAJA4, DNAJB1, DNAJB11,
DNAJB12, DNAJB14, DNAJB2, DNAJB4, DNAJB5, DNAJB6, DNAJB7, DNAJB8, DNAJB9, DNAJC1, DNAJC10, DNAJC11, DNAJC12, DNAJC13, DNAJC14, DNAJC15, DNAJC16, DNAJC17, DNAJC18, DNAJC19, DNAJC2, DNAJC21, DNAJC22, DNAJC24, DNAJC27,
DNAJC3, DNAJC30, DNAJC4, DNAJC5, DNAJC5B, DNAJC6, DNAJC7, DNAJC8, DNAJC9, DNAL1, DNAL4, DNALI1, DNASE1, DNASE1L1, DNASE2, DNER, DNHD1, DNLZ, DNM1, DNM1L, DNM2, DNM3, DNMBP, DNMT1, DNMT3A,
DNMT3B, DNPEP, DNPH1, DNTTIP1, DNTTIP2, DOC2A, DOCK1, DOCK10, DOCK11, DOCK2, DOCK3, DOCK4, DOCK5, DOCK6, DOCK7, DOCK8, DOCK9, DOHH, DOK1, DOK3, DOK4, DOK5, DOK6, DOK7, DOLK,
DOLPP1, DONSON, DOP1A, DOP1B, DOT1L, DPAGT1, DPCD, DPF1, DPF2, DPF3, DPH1, DPH2, DPH3, DPH5, DPH6, DPH7, DPM1, DPM2, DPM3, DPP10, DPP6, DPP7, DPP8, DPP9, DPPA2,
DPY19L1, DPY19L2, DPY19L3, DPY19L4, DPY30, DPYD, DPYS, DPYSL2, DPYSL3, DPYSL4, DPYSL5, DR1, DRAM2, DRAP1, DRAXIN, DRC10, DRC11, DRC2, DRC3, DRC4, DRC7, DRC8, DRC9, DRD2, DRG1,
DRG2, DROSHA, DRP2, DSC1, DSCAM, DSCAML1, DSCC1, DSCR4, DSE, DSEL, DSG1, DSG4, DSN1, DSP, DST, DSTN, DSTYK, DTD1, DTD2, DTNA, DTNB, DTNBP1, DTWD1, DTX2, DTX3,
DTX4, DTYMK, DUOX1, DUOX2, DUS1L, DUS2, DUS3L, DUS4L, DUSP1, DUSP10, DUSP11, DUSP12, DUSP14, DUSP15, DUSP16, DUSP18, DUSP2, DUSP22, DUSP23, DUSP26, DUSP3, DUSP4, DUSP5, DUSP6, DUSP7,
DUSP8, DUSP9, DUT, DVL1, DVL2, DVL3, DXO, DYDC2, DYM, DYNC1H1, DYNC1I1, DYNC1I2, DYNC1LI1, DYNC1LI2, DYNC2H1, DYNC2I1, DYNC2I2, DYNC2LI1, DYNLL1, DYNLL2, DYNLRB1, DYNLRB2, DYNLT1, DYNLT2, DYNLT2B,
DYNLT3, DYNLT5, DYRK1A, DYRK1B, DYRK2, DYRK3, DYRK4, DYSF, DZANK1, DZIP1, DZIP3, E2F1, E2F2, E2F3, E2F4, E2F5, E2F6, E4F1, E7EQL1, E9PAM4, EAF1, EAPP, EARS2, EBAG9, EBF1,
EBF2, EBF3, EBF4, EBNA1BP2, EBP, ECD, ECE1, ECE2, ECH1, ECHDC1, ECHDC2, ECHDC3, ECHS1, ECI1, ECI2, ECM1, ECM2, ECPAS, ECRG4, ECSIT, ECT2, ECT2L, EDARADD, EDC3, EDC4,
EDEM1, EDEM2, EDEM3, EDF1, EDIL3, EDN1, EDN3, EDNRA, EDNRB, EDRF1, EEA1, EED, EEF1A1, EEF1A2, EEF1AKMT1, EEF1AKMT2, EEF1B2, EEF1D, EEF1E1, EEF2, EEF2K, EEFSEC, EEIG1, EEIG2, EEPD1,
EFCAB6, EFCAB7, EFEMP1, EFEMP2, EFHB, EFHC1, EFHD1, EFHD2, EFL1, EFNA1, EFNA4, EFNA4-EFNA3, EFNB1, EFNB2, EFNB3, EFR3A, EFR3B, EFS, EFTUD2, EGFL7, EGFL8, EGFLAM, EGFR, EGLN1, EGLN3,
EGR1, EGR2, EGR3, EHBP1, EHBP1L1, EHD1, EHD2, EHD3, EHD4, EHF, EHHADH, EHMT1, EHMT2, EI24, EIF1, EIF1AD, EIF1AX, EIF1AY, EIF1B, EIF2A, EIF2AK1, EIF2AK2, EIF2AK3, EIF2AK4, EIF2B1,
EIF2B2, EIF2B3, EIF2B4, EIF2B5, EIF2D, EIF2S1, EIF2S2, EIF2S3, EIF2S3B, EIF3A, EIF3B, EIF3C, EIF3CL, EIF3D, EIF3E, EIF3F, EIF3G, EIF3H, EIF3I, EIF3J, EIF3K, EIF3L, EIF3M, EIF4A1, EIF4A2,
EIF4A3, EIF4B, EIF4E, EIF4E1B, EIF4E2, EIF4E3, EIF4EBP1, EIF4EBP2, EIF4EBP3, EIF4ENIF1, EIF4G1, EIF4G2, EIF4G3, EIF4H, EIF5, EIF5A, EIF5A2, EIF5B, EIF6, EIPR1, ELAC1, ELAC2, ELAPOR1, ELAPOR2, ELAVL1,
ELAVL2, ELAVL3, ELAVL4, ELF1, ELF2, ELF3, ELFN2, ELK1, ELK3, ELK4, ELL, ELL2, ELL3, ELMO1, ELMO2, ELMOD1, ELMOD2, ELMOD3, ELN, ELOA, ELOA2, ELOA3BP, ELOA3P, ELOB, ELOC,
ELOF1, ELOVL1, ELOVL2, ELOVL4, ELOVL5, ELOVL6, ELOVL7, ELP1, ELP2, ELP3, ELP4, EMB, EMC1, EMC10, EMC2, EMC3, EMC4, EMC6, EMC7, EMC8, EMC9, EMCN, EMD, EMID1, EMILIN1,
EMILIN2, EML1, EML2, EML3, EML4, EML5, EML6, EMP1, EMP2, EMP3, EMSY, EMX2, ENAH, ENC1, ENDOD1, ENDOG, ENG, ENGASE, ENHO, ENKUR, ENO1, ENO2, ENO3, ENO4, ENOPH1,
ENOSF1, ENOX1, ENOX2, ENPEP, ENPP1, ENPP2, ENPP4, ENPP5, ENPP6, ENSA, ENTPD1, ENTPD3, ENTPD4, ENTPD6, ENTPD7, ENTR1, ENTREP1, ENTREP2, ENTREP3, ENY2, EOLA1, EOMES, EP300, EP400, EP400P1,
EPAS1, EPB41, EPB41L1, EPB41L2, EPB41L3, EPB41L4A, EPB41L4B, EPB41L5, EPC1, EPC2, EPCAM, EPDR1, EPG5, EPGN, EPHA10, EPHA2, EPHA3, EPHA4, EPHA5, EPHA6, EPHA7, EPHA8, EPHB1, EPHB2, EPHB3,
EPHB4, EPHB6, EPHX1, EPHX2, EPM2A, EPM2AIP1, EPN1, EPN2, EPN3, EPOR, EPPK1, EPRS1, EPS15, EPS15L1, EPS8, EPS8L1, EPS8L2, ERAL1, ERAP1, ERAP2, ERBB2, ERBB3, ERBB4, ERBIN, ERC1,
ERC2, ERCC1, ERCC2, ERCC3, ERCC4, ERCC5, ERCC6L, ERCC6L2, ERCC8, ERF, ERFE, ERG, ERG28, ERGIC1, ERGIC2, ERGIC3, ERH, ERI1, ERI2, ERI3, ERICH1, ERICH3, ERICH4, ERLEC1, ERLIN1,
ERLIN2, ERMAP, ERMARD, ERMN, ERMP1, ERN1, ERO1A, ERO1B, ERP29, ERP44, ERRFI1, ESAM, ESCO1, ESCO2, ESD, ESF1, ESM1, ESPL1, ESPN, ESPNL, ESRRA, ESRRG, ESS2, ESYT1, ESYT2,
ESYT3, ETF1, ETFA, ETFB, ETFDH, ETFRF1, ETHE1, ETNK1, ETNK2, ETNPPL, ETS2, ETV1, ETV3, ETV4, ETV5, EVC, EVI2A, EVI5, EVI5L, EVL, EVPL, EWSR1, EXD1, EXD2, EXD3,
EXO5, EXOC1, EXOC2, EXOC3, EXOC3L4, EXOC4, EXOC5, EXOC6, EXOC6B, EXOC7, EXOC8, EXOG, EXOSC1, EXOSC10, EXOSC2, EXOSC3, EXOSC4, EXOSC5, EXOSC6, EXOSC7, EXOSC8, EXOSC9, EXPH5, EXT1, EXT2,
EXTL1, EXTL2, EXTL3, EYA1, EYA2, EYA3, EYS, EZH1, EZH2, EZR, F11, F11R, F13A1, F2, F2R, F3, F5, F7, F8, F8A1, F8A2, F8A3, FA2H, FAABTP, FAAH,
FAAP100, FAAP20, FABP1, FABP3, FABP5, FABP7, FADD, FADS1, FADS2, FADS3, FADS6, FAF1, FAF2, FAH, FAHD1, FAHD2A, FAHD2B, FAIM, FAIM2, FAM107A, FAM107B, FAM110A, FAM110B, FAM111A, FAM114A1,
FAM114A2, FAM117A, FAM117B, FAM120A, FAM120A2P, FAM120AOS, FAM120B, FAM120C, FAM124A, FAM131A, FAM131B, FAM131C, FAM133A, FAM133B, FAM135A, FAM135B, FAM13A, FAM13B, FAM13C, FAM149A, FAM149B1, FAM151A, FAM153A, FAM156A, FAM157A,
FAM161A, FAM161B, FAM162A, FAM163B, FAM167A, FAM168A, FAM168B, FAM169A, FAM170A, FAM171A1, FAM171A2, FAM171B, FAM174A, FAM174B, FAM177A1, FAM177B, FAM178B, FAM180A, FAM181A, FAM181B, FAM182B, FAM184A, FAM184B, FAM185A, FAM186A,
FAM187A, FAM193A, FAM193B, FAM199X, FAM204A, FAM20B, FAM20C, FAM217A, FAM218A, FAM219A, FAM219B, FAM21D, FAM220A, FAM221A, FAM222A, FAM222B, FAM227B, FAM228B, FAM229B, FAM234A, FAM234B, FAM241A, FAM241B, FAM27C, FAM32A,
FAM3A, FAM3C, FAM43A, FAM43B, FAM47A, FAM47C, FAM47E, FAM50A, FAM50B, FAM53B, FAM53C, FAM74A3, FAM76A, FAM76B, FAM78A, FAM78B, FAM81A, FAM86B1, FAM89A, FAM89B, FAM8A1, FAM91A1, FAM9B, FAN1, FANCA,
FANCB, FANCC, FANCD2, FANCF, FANCG, FANCI, FANCL, FAP, FAR1, FAR2, FARP1, FARP2, FARS2, FARSA, FARSB, FAS, FASN, FASTK, FASTKD1, FASTKD2, FASTKD3, FASTKD4, FASTKD5, FAT1, FAT2,
FAT3, FAT4, FATE1, FAU, FAXC, FAXDC2, FBF1, FBH1, FBL, FBLN1, FBLN2, FBLN5, FBLN7, FBN1, FBN2, FBP1, FBP2, FBRS, FBRSL1, FBXL12, FBXL15, FBXL16, FBXL17, FBXL18, FBXL19,
FBXL2, FBXL20, FBXL22, FBXL3, FBXL4, FBXL5, FBXL6, FBXL7, FBXL9P, FBXO10, FBXO11, FBXO15, FBXO16, FBXO2, FBXO21, FBXO22, FBXO25, FBXO27, FBXO28, FBXO3, FBXO30, FBXO31, FBXO32, FBXO33, FBXO34,
FBXO36, FBXO38, FBXO4, FBXO41, FBXO42, FBXO44, FBXO45, FBXO5, FBXO6, FBXO7, FBXO8, FBXO9, FBXW11, FBXW2, FBXW4, FBXW5, FBXW7, FBXW8, FBXW9, FCER1G, FCER2, FCF1, FCGBP, FCGR1A, FCGR2A,
FCGR3A, FCGR3B, FCGRT, FCHO1, FCHO2, FCHSD1, FCHSD2, FCRL3, FCRLB, FCSK, FDFT1, FDPS, FDX1, FDXR, FECH, FEM1A, FEM1B, FEM1C, FEN1, FER, FER1L6, FERMT1, FERMT2, FERMT3, FERRY3,
FES, FEZ1, FEZ2, FEZF1, FEZF2, FGA, FGB, FGD1, FGD2, FGD3, FGD4, FGD5, FGD6, FGF1, FGF11, FGF12, FGF13, FGF14, FGF2, FGF7, FGF9, FGFBP3, FGFR1, FGFR1OP2, FGFR2,
FGFR3, FGFR4, FGFRL1, FGG, FGGY, FGL2, FGR, FH, FHIP1B, FHIP2A, FHIP2B, FHIT, FHL1, FHL2, FHL3, FHL5, FHOD1, FHOD3, FIBIN, FIBP, FIG4, FIGNL1, FILIP1, FILIP1L, FIP1L1,
FIRRM, FIS1, FITM2, FIZ1, FJX1, FKBP10, FKBP11, FKBP14, FKBP15, FKBP1A, FKBP1B, FKBP2, FKBP3, FKBP4, FKBP5, FKBP8, FKBP9, FKBPL, FKRP, FLACC1, FLAD1, FLCN, FLG, FLG2, FLI1,
FLII, FLJ22184, FLNA, FLNB, FLNC, FLOT1, FLOT2, FLRT1, FLRT2, FLRT3, FLT1, FLT3, FLT4, FLVCR1, FLVCR2, FLYWCH1, FLYWCH2, FMC1, FMN1, FMN2, FMNL1, FMNL2, FMNL3, FMO1, FMO3,
FMOD, FMR1, FN1, FN3K, FN3KRP, FNBP1, FNBP1L, FNBP4, FNDC1, FNDC3A, FNDC3B, FNDC4, FNDC5, FNDC9, FNIP1, FNIP2, FNTA, FOCAD, FOLH1, FOLR1, FOLR2, FOS, FOSB, FOSL2, FOXB1,
FOXD2, FOXG1, FOXH1, FOXJ1, FOXJ2, FOXJ3, FOXK1, FOXK2, FOXM1, FOXN1, FOXN2, FOXN3, FOXO1, FOXO3, FOXO4, FOXP1, FOXP2, FOXP4, FOXRED1, FOXRED2, FPGS, FRA10AC1, FRAS1, FREM1, FREM3,
FRG1, FRG1BP, FRK, FRMD3, FRMD4A, FRMD4B, FRMD5, FRMD6, FRMD8, FRMPD1, FRMPD2, FRMPD4, FRS2, FRS3, FRY, FRYL, FRZB, FSAF1, FSCN1, FSCN3, FSD1, FSD1L, FSD2, FSIP2, FSTL1,
FSTL3, FSTL4, FSTL5, FTH1, FTL, FTO, FTSJ1, FTSJ3, FUBP1, FUBP3, FUCA1, FUCA2, FUNDC1, FUNDC2, FURIN, FUS, FUT1, FUT4, FUT6, FUT8, FUT9, FUZ, FXN, FXR1, FXR2,
FXYD1, FXYD3, FXYD5, FXYD6, FXYD7, FYB1, FYCO1, FYN, FYRD1, FYTTD1, FZD1, FZD10, FZD3, FZD4, FZD6, FZD7, FZR1, G0S2, G2E3, G3BP1, G3BP2, G5E958, G6PC3, G6PD, GAA,
GAB1, GAB2, GABARAP, GABARAPL2, GABARAPL3, GABBR1, GABBR2, GABPA, GABPB1, GABRA1, GABRA2, GABRA3, GABRA4, GABRA5, GABRA6, GABRB1, GABRB2, GABRB3, GABRD, GABRE, GABRG1, GABRG2, GAD1, GAD2, GADD45A,
GADD45B, GADD45G, GADD45GIP1, GADL1, GAGE2B, GAK, GAL3ST1, GAL3ST3, GAL3ST4, GALC, GALE, GALK1, GALK2, GALM, GALNS, GALNT1, GALNT10, GALNT11, GALNT12, GALNT13, GALNT14, GALNT16, GALNT17, GALNT18, GALNT2,
GALNT3, GALNT5, GALNT7, GALNT8, GALNT9, GALP, GALT, GAMT, GANAB, GANC, GAP43, GAPDH, GAPDHS, GAPVD1, GAR1, GAREM1, GAREM2, GARIN3, GARNL3, GARRE1, GARS1, GART, GAS1, GAS2, GAS2L1,
GAS6, GAS7, GASK1A, GASK1B, GATA2, GATA3, GATAD1, GATAD2A, GATAD2B, GATB, GATC, GATD1, GATD3, GATM, GBA1, GBA2, GBE1, GBF1, GBGT1, GBP1, GBP2, GBP3, GBP4, GC, GCA,
GCAT, GCC1, GCC2, GCDH, GCFC2, GCHFR, GCLC, GCLM, GCN1, GCNT2, GCNT4, GCSH, GDA, GDAP1, GDAP1L1, GDAP2, GDE1, GDF10, GDF11, GDF15, GDF5, GDF6, GDI1, GDI2, GDNF,
GDPD1, GDPD2, GDPD5, GEM, GEMIN2, GEMIN4, GEMIN5, GEMIN6, GEMIN8, GEN1, GET1, GET3, GET4, GFAP, GFER, GFI1B, GFM1, GFM2, GFOD1, GFOD2, GFPT1, GFPT2, GFRA1, GFRA2, GFUS,
GGA1, GGA2, GGA3, GGACT, GGCT, GGCX, GGH, GGNBP2, GGPS1, GGT2P, GGT5, GGT7, GH2, GHDC, GHITM, GHRL, GID4, GID8, GIGYF1, GIGYF2, GIMAP4, GIMAP5, GIMAP6, GIMAP7, GIMAP8,
GIN1, GINM1, GINS2, GINS3, GIPC1, GIT1, GIT2, GJA1, GJA4, GJB1, GJB6, GJC1, GJC2, GK, GK2, GK5, GKAP1, GLA, GLB1, GLB1L, GLB1L2, GLCCI1, GLCE, GLDC, GLDN,
GLE1, GLG1, GLI3, GLIPR1, GLIPR2, GLIS2, GLIS3, GLMN, GLMP, GLO1, GLOD4, GLRA2, GLRB, GLRX, GLRX2, GLRX3, GLRX5, GLS, GLS2, GLT1D1, GLT8D1, GLTP, GLUD1, GLUD2, GLUL,
GLYATL1, GLYATL2, GLYR1, GM2A, GMCL1, GMDS, GMEB1, GMEB2, GMFB, GMFG, GMIP, GMNN, GMPPA, GMPPB, GMPR, GMPR2, GMPS, GNA11, GNA12, GNA13, GNA14, GNAI1, GNAI2, GNAI3, GNAL,
GNAO1, GNAQ, GNAS, GNAT1, GNAT2, GNAT3, GNAZ, GNB1, GNB1L, GNB2, GNB3, GNB4, GNB5, GNE, GNG10, GNG11, GNG12, GNG2, GNG3, GNG4, GNG5, GNG5B, GNG7, GNG8, GNL1,
GNL2, GNL3, GNL3L, GNPAT, GNPDA1, GNPDA2, GNPNAT1, GNPTAB, GNPTG, GNRHR2, GNS, GOLGA1, GOLGA2, GOLGA3, GOLGA4, GOLGA5, GOLGA6A, GOLGA7, GOLGA7B, GOLGA8A, GOLGA8B, GOLGB1, GOLIM4, GOLM1, GOLM2,
GOLPH3, GOLPH3L, GOLT1B, GON4L, GON7, GOPC, GORAB, GORASP1, GORASP2, GOSR1, GOSR2, GOT1, GOT2, GP5, GPAA1, GPALPP1, GPAM, GPANK1, GPAT4, GPATCH1, GPATCH11, GPATCH2, GPATCH3, GPATCH4, GPATCH8,
GPBP1, GPBP1L1, GPC1, GPC2, GPC4, GPC5, GPC6, GPCPD1, GPD1, GPD1L, GPD2, GPER1, GPHN, GPHRA, GPHRB, GPI, GPKOW, GPM6A, GPM6B, GPN1, GPN2, GPN3, GPNMB, GPR107, GPR108,
GPR12, GPR137, GPR137B, GPR137C, GPR146, GPR153, GPR155, GPR158, GPR161, GPR17, GPR173, GPR176, GPR180, GPR21, GPR22, GPR26, GPR34, GPR35, GPR37, GPR37L1, GPR50, GPR6, GPR61, GPR63, GPR78,
GPR83, GPR85, GPRASP1, GPRASP2, GPRASP3, GPRC5A, GPRC5B, GPRC5C, GPRIN1, GPRIN2, GPRIN3, GPS1, GPS2, GPSM1, GPSM2, GPT2, GPX1, GPX3, GPX4, GPX7, GPX8, GRAMD1A, GRAMD1B, GRAMD1C, GRAMD2A,
GRAMD2B, GRAMD4, GRB10, GRB14, GRB2, GRB7, GREB1, GREM1, GREM2, GRHL3, GRHPR, GRIA1, GRIA2, GRIA3, GRIA4, GRID1, GRID2, GRIK1, GRIK2, GRIK3, GRIK4, GRIK5, GRIN1, GRIN2A, GRIN2C,
GRIN3A, GRINA, GRIP1, GRIPAP1, GRK2, GRK3, GRK4, GRK5, GRK6, GRM1, GRM2, GRM3, GRM4, GRM5, GRM6, GRM7, GRM8, GRN, GRPEL1, GRPEL2, GRSF1, GRWD1, GSAP, GSDMD, GSDME,
GSE1, GSG1, GSG1L, GSK3A, GSK3B, GSKIP, GSN, GSPT1, GSPT2, GSR, GSS, GSTA1, GSTA2, GSTA3, GSTA4, GSTA5, GSTK1, GSTM1, GSTM2, GSTM3, GSTM4, GSTM5, GSTO1, GSTP1, GSTT1,
GSTZ1, GTF2A1, GTF2A1L, GTF2A2, GTF2B, GTF2E1, GTF2E2, GTF2F1, GTF2F2, GTF2H1, GTF2H2, GTF2H3, GTF2H4, GTF2H5, GTF2I, GTF2IRD1, GTF2IRD2, GTF2IRD2B, GTF3A, GTF3C1, GTF3C2, GTF3C3, GTF3C4, GTF3C5, GTF3C6,
GTPBP1, GTPBP10, GTPBP2, GTPBP3, GTPBP4, GTPBP6, GTPBP8, GTSE1, GUCD1, GUCY1A1, GUCY1A2, GUCY1B1, GUF1, GUK1, GULP1, GUSB, GYG1, GYG2, GYPC, GYS1, GYS2, GZF1, H0Y5S2, H1-0, H1-1,
H1-10, H1-2, H1-3, H1-4, H1-5, H1-6, H2AC1, H2AC11, H2AC12, H2AC13, H2AC14, H2AC15, H2AC16, H2AC17, H2AC18, H2AC19, H2AC20, H2AC21, H2AC25, H2AC4, H2AC6, H2AC7, H2AC8, H2AJ, H2AX,
H2AZ1, H2AZ2, H2BC1, H2BC10, H2BC11, H2BC12, H2BC13, H2BC14, H2BC15, H2BC17, H2BC18, H2BC21, H2BC26, H2BC3, H2BC4, H2BC5, H2BC6, H2BC7, H2BC8, H2BC9, H3-3A, H3-3B, H3-4, H3-5, H3BPU6,
H3BQZ7, H3C1, H3C10, H3C11, H3C12, H3C13, H3C14, H3C15, H3C2, H3C3, H3C4, H3C6, H4C1, H4C11, H4C12, H4C13, H4C14, H4C15, H4C16, H4C2, H4C3, H4C4, H4C5, H4C6, H4C7,
H4C8, H4C9, H6PD, H7C1X1, HABP2, HABP4, HACD2, HACD3, HACE1, HACL1, HACL2, HADH, HADHA, HADHB, HAGH, HAGHL, HAND1, HAP1, HAPLN1, HAPLN2, HAPLN3, HAPLN4, HAPSTR1, HARBI1, HARS1,
HARS2, HAS1, HAS2, HAT1, HAUS1, HAUS2, HAUS3, HAUS4, HAUS5, HAUS6, HAUS7, HAUS8, HAVCR2, HAX1, HBA1, HBA2, HBB, HBD, HBE1, HBEGF, HBG1, HBG2, HBM, HBP1, HBS1L,
HBZ, HCCS, HCFC1, HCFC1R1, HCFC2, HCK, HCLS1, HCN1, HCN2, HCN3, HCN4, HCRTR1, HCRTR2, HDAC1, HDAC10, HDAC11, HDAC2, HDAC3, HDAC4, HDAC5, HDAC6, HDAC7, HDAC8, HDAC9, HDDC2,
HDDC3, HDGF, HDGFL2, HDGFL3, HDHD2, HDHD3, HDHD5, HDIP1, HDLBP, HDX, HEATR1, HEATR3, HEATR5A, HEATR5B, HEATR6, HEBP1, HEBP2, HECA, HECTD1, HECTD2, HECTD3, HECTD4, HECW1, HECW2, HEG1,
HELLS, HELQ, HELZ, HEMK1, HEMK2, HENMT1, HEPACAM, HEPH, HEPHL1, HEPN1, HERC1, HERC2, HERC3, HERC4, HERC6, HERPUD1, HERPUD2, HES1, HES4, HES6, HES7, HEXA, HEXB, HEXD, HEXIM1,
HEXIM2, HEY1, HEYL, HFE, HGH1, HGS, HGSNAT, HHAT, HHATL, HHIP, HHIPL2, HIBADH, HIBCH, HIC1, HIC2, HID1, HIF1A, HIF1AN, HIF3A, HIGD1A, HIGD2A, HIKESHI, HINFP, HINT1, HINT2,
HINT3, HIP1, HIP1R, HIPK1, HIPK2, HIRIP3, HIVEP2, HIVEP3, HJURP, HK1, HK2, HK3, HKDC1, HLA-A, HLA-B, HLA-C, HLA-DMA, HLA-DMB, HLA-DPA1, HLA-DPB1, HLA-DQA1, HLA-DQB1, HLA-DQB2, HLA-DRA, HLA-DRB1,
HLA-E, HLA-F, HLCS, HLF, HLTF, HM13, HMBOX1, HMBS, HMCES, HMCN1, HMCN2, HMG20A, HMG20B, HMGA1, HMGA2, HMGB1, HMGB2, HMGB3, HMGCL, HMGCLL1, HMGCR, HMGCS1, HMGCS2, HMGN1, HMGN2,
HMGN3, HMGN4, HMGN5, HMGXB3, HMGXB4, HMMR, HMOX1, HMOX2, HMX1, HNF1A, HNMT, HNRNPA0, HNRNPA1, HNRNPA1L2, HNRNPA2B1, HNRNPA3, HNRNPAB, HNRNPC, HNRNPCL1, HNRNPD, HNRNPDL, HNRNPF, HNRNPH1, HNRNPH2, HNRNPH3,
HNRNPK, HNRNPL, HNRNPLL, HNRNPM, HNRNPR, HNRNPU, HNRNPUL1, HNRNPUL2, HOGA1, HOMER1, HOMER2, HOMER3, HOOK1, HOOK2, HOOK3, HOPX, HOXA3, HOXA6, HP, HP1BP3, HPCA, HPCAL1, HPCAL4, HPDL, HPF1,
HPGD, HPN, HPRT1, HPS1, HPS3, HPS4, HPS5, HPS6, HPX, HR, HRAS, HRG, HRH1, HRH3, HROB, HS1BP3, HS2ST1, HS3ST1, HS3ST2, HS3ST4, HS6ST1, HS6ST2, HS6ST3, HSBP1, HSCB,
HSD11B1, HSD11B1L, HSD17B1, HSD17B10, HSD17B11, HSD17B12, HSD17B14, HSD17B2, HSD17B4, HSD17B6, HSD17B7, HSD17B8, HSD3B1, HSD3B7, HSDL1, HSDL2, HSF1, HSF2, HSF4, HSFX1, HSP90AA1, HSP90AB1, HSP90B1, HSPA12A, HSPA12B,
HSPA13, HSPA14, HSPA1A, HSPA1B, HSPA1L, HSPA2, HSPA4, HSPA4L, HSPA5, HSPA6, HSPA8, HSPA9, HSPB1, HSPB2, HSPB6, HSPB7, HSPB8, HSPBP1, HSPD1, HSPE1, HSPG2, HSPH1, HTATIP2, HTATSF1, HTR1A,
HTR2A, HTR2C, HTR3B, HTR5A, HTR6, HTR7, HTRA1, HTRA2, HTRA3, HTT, HUNK, HUS1, HUWE1, HVCN1, HYAL1, HYAL2, HYAL3, HYCC1, HYCC2, HYDIN, HYI, HYLS1, HYOU1, HYPK, I3L2F9,
IAH1, IARS1, IARS2, IBA57, IBTK, ICA1, ICA1L, ICAM1, ICAM2, ICAM5, ICE1, ICE2, ICMT, ICOSLG, ID1, ID2, ID3, ID4, IDE, IDH1, IDH2, IDH3A, IDH3B, IDH3G, IDI1,
IDI2, IDS, IDUA, IER2, IER3, IER3IP1, IER5, IFFO1, IFFO2, IFI16, IFI27, IFI27L1, IFI27L2, IFI30, IFI44, IFI44L, IFI6, IFIH1, IFIT1, IFIT2, IFIT3, IFIT5, IFITM1, IFITM10, IFITM2,
IFITM3, IFNAR1, IFNAR2, IFNG, IFNGR1, IFNGR2, IFRD1, IFRD2, IFT122, IFT140, IFT172, IFT20, IFT22, IFT25, IFT27, IFT38, IFT43, IFT46, IFT52, IFT54, IFT56, IFT57, IFT74, IFT80, IFT81,
IFT88, IGBP1, IGDCC3, IGDCC4, IGF1R, IGF2, IGF2BP1, IGF2BP2, IGF2BP2-AS1, IGF2BP3, IGF2R, IGFALS, IGFBP1, IGFBP2, IGFBP3, IGFBP4, IGFBP5, IGFBP6, IGFBP7, IGFBPL1, IGFN1, IGHMBP2, IGIP, IGLON5, IGSF1,
IGSF10, IGSF11, IGSF21, IGSF3, IGSF8, IGSF9, IK, IKBIP, IKBKB, IKBKE, IKBKG, IKZF1, IKZF4, IKZF5, IL10, IL10RA, IL10RB, IL11RA, IL13RA1, IL16, IL17D, IL17RA, IL17RB, IL17RC, IL17RE,
IL18BP, IL1B, IL1R1, IL1RAP, IL1RAPL1, IL20RA, IL23R, IL32, IL33, IL34, IL4R, IL6R, IL6ST, ILDR1, ILDR2, ILF2, ILF3, ILK, ILKAP, ILRUN, IMMP2L, IMMT, IMP3, IMP4, IMPA1,
IMPA2, IMPACT, IMPDH1, IMPDH2, INA, INAVA, INF2, ING1, ING2, ING3, ING4, ING5, INHA, INHBA, INHBE, INIP, INKA2, INO80, INO80B, INO80C, INO80D, INO80E, INPP1, INPP4A, INPP4B,
INPP5A, INPP5B, INPP5D, INPP5E, INPP5F, INPP5J, INPP5K, INPPL1, INSIG1, INSIG2, INSL3, INSM1, INSM2, INSR, INSYN1, INSYN2B, INTS1, INTS10, INTS11, INTS12, INTS13, INTS14, INTS15, INTS2, INTS3,
INTS4, INTS5, INTS6, INTS6L, INTS7, INTS8, INTS9, INTU, INVS, IP6K1, IP6K2, IP6K3, IPCEF1, IPO11, IPO13, IPO4, IPO5, IPO7, IPO8, IPO9, IPPK, IQCC, IQCE, IQCF1, IQCH,
IQCJ, IQCK, IQCN, IQGAP1, IQGAP2, IQGAP3, IQSEC1, IQSEC2, IQSEC3, IRAG1, IRAG2, IRAK1, IRAK2, IRAK4, IREB2, IRF1, IRF2, IRF2BP1, IRF2BP2, IRF2BPL, IRF3, IRF5, IRF6, IRF7, IRF9,
IRGC, IRGQ, IRS1, IRS2, IRS4, IRX1, IRX2, ISCA1, ISCA2, ISCU, ISG15, ISG20L2, ISLR, ISLR2, ISOC1, ISOC2, IST1, ISY1, ISYNA1, ITCH, ITFG1, ITFG2, ITGA1, ITGA10, ITGA11
